Organism: Homo sapiens
Source: Harmonizome dataset PFOCR Pathway Figure Associations 2023
Set type: pathway

Genes (13):
JUN, IL1B, IL33R, NR4A1, EGR2, EGFR, EGR1, VEGFC, FOSB, NR4A2, VEGFA, PTGS2, FOS

Set: PMC2868837__F3
Major gene products affected by virulent infection (Pathway Figure Optical Character Recognition, )
Study: PMC2868837
Link: https://pfocr.wikipathways.org/figures/PMC2868837__F3.html
